# histone H1K26me2 reader activity

Organism: Macaca mulatta
Source: Gene Ontology annotations
Aspect: molecular function
Evidence codes: IEA electronic annotation

A histone reader that recognizes a histone H1 dimethylated at lysine 26.

Genes annotated directly: enables, IEA (5):
A0A5F8AB41, CBX1, CBX3, CBX5, LOC695847

Identifier: GO:0160268
Parent terms: is a histone H1 reader activity
